Gene list: GTEx Muscle 20-29 vs 30-39
Species: Homo sapiens
Database: Harmonizome dataset GTEx Tissue-Specific Aging Signatures
Description: aging signature described by "GTEx [Tissue] [Background Age] vs [Sample Age]" (Genotype Tissue Expression)
Set type: tissue sample
Association: gene-tissue sample associations by differential expression of gene across tissue samples
Measurement: gene expression by RNA-seq

Increased expression (19):
UNC13C, NME9, RARRES2, CYP26B1, GNG12-AS1, PCDH20, FDXR, CYB5R2, SCRN2, DZIP1L, APOE, POLN, C2orf81, FAM184B, GSC, LGI4, CRTAP, CENPT, CALML4

Decreased expression (7):
- MTIF2 (mitochondrial translational initiation factor 2)
- CDK8 (cyclin dependent kinase 8)
- SOCS2-AS1 (SOCS2 antisense RNA 1)
- TDG (thymine DNA glycosylase)
- CHFR (checkpoint with forkhead and ring finger domains)
- PITPNM1 (phosphatidylinositol transfer protein membrane associated 1)
- CRLS1 (cardiolipin synthase 1)
